# DICLOFENAC

Organism: Homo sapiens
Source: Enrichr library DGIdb Drug Targets 2024
Set type: protein targets of a drug or compound
Resource: https://dgidb.org/

Genes (25):
ABCC2, ALB, ANPEP, CCL17, CYP1A2, CYP2C19, CYP2C9, CYP2D6, CYP3A4, DDIT3, GDF15, GGT1, MPO, PLA2G4A, PLCG1, PPARG, PRL, PTGS1, PTGS2, SLC22A7, TNFRSF11A, UGT1A10, UGT1A6, UGT2B17, UGT2B7
